# protein O-linked glycosylation

Organism: Homo sapiens
Source: Harmonizome dataset GO Biological Process Annotations 2025
Set type: biological process
Association: gene-biological process associations from curated gene annotations
Measurement: association by literature curation

A protein glycosylation process in which a carbohydrate or carbohydrate derivative unit is added to a protein via the hydroxyl group of peptidyl-serine, peptidyl-threonine, peptidyl-hydroxylysine, or peptidyl-hydroxyproline, or via the phenol group of peptidyl-tyrosine, forming an O-glycan. (Gene Ontology, GO_0006493)

Genes (92):
RXYLT1 B3GLCT TMTC3 POMT1 POFUT1 POMGNT2 GXYLT2 ST3GAL3 B3GNT4 LARGE1 ST6GAL1 B3GALT2 B3GALT5 B3GNT8 LARGE2 TET3 CRPPA PGM3 GALNT18 POGLUT2 GALNTL6 POMK DPM1 B3GNT6 PLOD3
ST6GALNAC4 TMTC2 FKRP C1GALT1C1 TRAK1 OGT B4GAT1 FKTN POGLUT1 PLOD2 GALNT15 A4GNT B3GALT1 POMT2 ST8SIA6 POC1B-GALNT4 TET1 FUT9 TMTC1 GALNT2 B3GNT3 GALNT8 B3GNT2 ST3GAL4 GALNT9
B3GALT6 B3GNT7 XXYLT1 GALNT10 PLOD1 GALNT17 GALNT5 B3GALNT1 TET2 GCNT4 POMGNT1 B3GNT5 FUT4 DPM3 GALNT11 FUT6 POFUT2 GALNT14 B3GNT9 GCNT1 GALNT6 ST6GALNAC2 ST3GAL2 B3GALNT2 CCR5AS
ST3GAL1 GCNT3 TMTC4 FUT3 POGLUT3 B4GALT5 GXYLT1 OGA MGAT5B GALNT1 B3GALT4 GALNT12 EOGT CHST4 GALNT3 DPM2 FUT5

Link: http://amigo.geneontology.org/amigo/term/GO:0006493
